# snRNA export from nucleus (GO:0006408)

Organism: Mus musculus
Source: miEAA, GO Annotations indirect mature

microRNAs (30):
mmu-miR-3089-5p mmu-miR-380-5p mmu-miR-3070-2-3p mmu-miR-1195 mmu-miR-362-3p mmu-miR-3070-3p mmu-miR-804 mmu-miR-539-5p mmu-miR-5114 mmu-miR-1964-5p mmu-miR-1896 mmu-miR-5135 mmu-miR-882 mmu-miR-3083-5p mmu-miR-3066-5p mmu-miR-185-5p mmu-miR-709 mmu-miR-329-3p mmu-miR-129-5p mmu-miR-3473c mmu-miR-3097-3p mmu-miR-3474 mmu-miR-669n mmu-miR-3068-5p mmu-miR-3071-5p
mmu-miR-3473a mmu-miR-3473b mmu-miR-717 mmu-miR-340-5p mmu-miR-5119
